Organism: Xenopus tropicalis
Source: Gene Ontology annotations
Aspect: biological process
Evidence codes: IBA biological aspect of ancestor

Genes annotated directly (1):
- chga (chromogranin A): involved in, IBA

GO term: negative regulation of catecholamine secretion
Any process that stops, prevents, or reduces the frequency, rate or extent of the regulated release of a catecholamine.
Identifier: GO:0033604
Synonyms: down regulation of catecholamine secretion; down-regulation of catecholamine secretion; downregulation of catecholamine secretion
Parent terms: is a regulation of catecholamine secretion; is a negative regulation of amine transport; is a negative regulation of secretion by cell
Regulates: negatively regulates catecholamine secretion
